Gene set: blepharochalasis
Species: Homo sapiens
Database: Harmonizome dataset DISEASES Text-mining Gene-Disease Association Evidence Scores
Set type: disease
Association: gene-disease associations from automated text-mining of biomedical literature
Measurement: association by text-mining

Genes (10):
- LAX1 (lymphocyte transmembrane adaptor 1)
- GSN (gelsolin)
- PPT1 (palmitoyl-protein thioesterase 1)
- TTR (transthyretin)
- CD79A (CD79a molecule)
- SAA1 (serum amyloid A1)
- MMP3 (matrix metallopeptidase 3)
- CD68 (CD68 molecule)
- MMP9 (matrix metallopeptidase 9)
- FN1 (fibronectin 1)
